Organism: Homo sapiens
Source: SynGO expert annotations, shown on human orthologs

Genes annotated directly (2):
- MYO5B (myosin VB): (Cultured neurons, Over-expression, Confocal) PMID 18984164
- RAB7A (RAB7A, member RAS oncogene family): (Cultured neurons, Antibody, Antagonist / agonist, Super resolution) PMID 29950309

Further genes annotated to more specific terms (1):
- GRIPAP1 (GRIP1 associated protein 1)

Synaptic term: synaptic vesicle recycling via endosome
Identifier: GO:0099090
Parent terms: under transport
Child terms with annotated genes: regulation of recycling endosome localization within postsynapse (1)
